Cricetulus longicaudatus: curated Gene Ontology annotations
Source: UniProt-GOA
Evidence codes: EXP inferred from experiment; IDA direct assay; IMP mutant phenotype; IPI physical interaction; ISS sequence or structural similarity

DNA topoisomerase activity (molecular function, GO:0003916)
- TOP2B (DNA topoisomerase 2-beta): enables, ISS

DNA topoisomerase type II (double strand cut, ATP-hydrolyzing) activity (molecular function, GO:0003918)
- TOP2B: enables, ISS

G protein-coupled receptor activity (molecular function, GO:0004930)
- F2R (Proteinase-activated receptor 1): enables, ISS

G-protein alpha-subunit binding (molecular function, GO:0001965)
- F2R: enables, ISS

G-protein beta-subunit binding (molecular function, GO:0031681)
- F2R: enables, ISS

GTPase activity (molecular function, GO:0003924)
- GNAO1 (Guanine nucleotide-binding protein G(o) subunit alpha): enables, ISS

UDP-N-acetylglucosamine-dolichyl-phosphate N-acetylglucosaminephosphotransferase activity (molecular function, GO:0003975)
- DPAGT1 (UDP-N-acetylglucosamine--dolichyl-phosphate N-acetylglucosaminephosphotransferase): enables, EXP PMID:2167312; enables, ISS

adenylate cyclase activator activity (molecular function, GO:0010856)
- GNAS (Guanine nucleotide-binding protein G(s) subunit alpha): enables, ISS

glutathione transferase activity (molecular function, GO:0004364)
- GSTP1 (Glutathione S-transferase P): enables, ISS

heparan sulfate 2-sulfotransferase activity (molecular function, GO:0004394)
- HS2ST1 (Heparan sulfate 2-O-sulfotransferase 1): enables, ISS

histone H4R3 methyltransferase activity (molecular function, GO:0044020)
- Prmt7 (Protein arginine N-methyltransferase 7): enables, ISS

hypoxanthine phosphoribosyltransferase activity (molecular function, GO:0004422)
- HPRT (Hypoxanthine phosphoribosyltransferase): enables, ISS

identical protein binding (molecular function, GO:0042802)
- HPRT: enables, ISS
- PEX14 (Peroxisomal membrane protein PEX14): enables, ISS
- HSPB1 (Heat shock protein beta-1): enables, ISS

lactate transmembrane transporter activity (molecular function, GO:0015129)
- SLC16A1 (Monocarboxylate transporter 1): enables, IDA PMID:8124722

lactate:proton symporter activity (molecular function, GO:0015650)
- SLC16A1: enables, ISS

magnesium ion binding (molecular function, GO:0000287)
- HPRT: enables, ISS

protein binding (molecular function, GO:0005515)
- PEX14: enables, ISS
- HSPB1: enables, IPI with UniProtKB:Q9UER7 PMID:11003656

protein folding chaperone (molecular function, GO:0044183)
- HSPB1: enables, ISS

protein homodimerization activity (molecular function, GO:0042803)
- HSPB1: enables, ISS

protein sequestering activity (molecular function, GO:0140311)
- Long non-coding RNA Gadd7 (Cricetulus longicaudatus (long-tailed hamster) Long non-coding RNA Gadd7): enables, IPI with UniProtKB:A0A8C2LUF5 (has input UniProtKB:A0A8C2LUF5; part of negative regulation of 3'-UTR-mediated mRNA stabilization; part of mitotic G1 DNA damage checkpoint signaling) PMID:23103768

protein serine/threonine kinase activity (molecular function, GO:0004674)
- MAPKAPK2 (MAP kinase-activated protein kinase 2): enables, ISS

protein-arginine omega-N symmetric methyltransferase activity (molecular function, GO:0035243)
- Prmt7: enables, ISS

protein-macromolecule adaptor activity (molecular function, GO:0030674)
- PEX14: enables, ISS

ribonucleoprotein complex binding (molecular function, GO:0043021)
- TOP2B: enables, ISS

solute:proton symporter activity (molecular function, GO:0015295)
- SLC16A1: enables, IDA PMID:8124722

succinate transmembrane transporter activity (molecular function, GO:0015141)
- SLC16A1: enables, ISS

succinate:proton symporter activity (molecular function, GO:0097434)
- SLC16A1: enables, ISS

thrombin-activated receptor activity (molecular function, GO:0015057)
- F2R: enables, ISS

transmembrane protein transporter activity (molecular function, GO:0008320)
- PEX14: enables, ISS

zinc ion binding (molecular function, GO:0008270)
- PEX12 (Peroxisome assembly protein 12): enables, ISS
- MT2 (Metallothionein-2): enables, ISS

Golgi apparatus (cellular component, GO:0005794)
- HS2ST1: located in, IDA PMID:11687650

Golgi membrane (cellular component, GO:0000139)
- HS2ST1: located in, ISS

apical plasma membrane (cellular component, GO:0016324)
- SLC16A1: located in, ISS

basolateral plasma membrane (cellular component, GO:0016323)
- SLC16A1: located in, IDA PMID:8124722

caveola (cellular component, GO:0005901)
- F2R: located in, ISS

cytoplasm (cellular component, GO:0005737)
- LGALS3 (Galectin-3): located in, ISS
- GSTP1: located in, ISS
- MAPKAPK2: located in, ISS
- HPRT: located in, ISS
- HSPB1: located in, ISS
- APOBEC3 (DNA dC->dU-editing enzyme APOBEC3): located in, ISS
- MT2: located in, ISS

cytoplasmic side of plasma membrane (cellular component, GO:0009898)
- GNAO1: is active in, ISS

cytosol (cellular component, GO:0005829)
- Prmt7: located in, ISS

endoplasmic reticulum membrane (cellular component, GO:0005789)
- DPAGT1: located in, EXP PMID:1668306

extracellular region (cellular component, GO:0005576)
- LGALS3: located in, ISS

membrane (cellular component, GO:0016020)
- GNAO1: located in, ISS

mitochondrial outer membrane (cellular component, GO:0005741)
- bcl2 (Apoptosis regulator Bcl-2): located in, ISS

mitochondrion (cellular component, GO:0005739)
- GSTP1: located in, ISS
- bcl2: located in, ISS

neuromuscular junction (cellular component, GO:0031594)
- F2R: located in, ISS

nucleolus (cellular component, GO:0005730)
- TOP2B: located in, ISS

nucleus (cellular component, GO:0005634)
- LGALS3: located in, ISS
- GSTP1: located in, ISS
- MAPKAPK2: located in, ISS
- HSPB1: located in, ISS
- TOP2B: located in, ISS
- Prmt7: located in, ISS
- MT2: located in, ISS

peroxisomal membrane (cellular component, GO:0005778)
- PEX12: located in, ISS
- PEX14: located in, ISS
- PEX3 (Peroxisomal biogenesis factor 3): located in, EXP PMID:10848631; located in, ISS

peroxisome (cellular component, GO:0005777)
- PEX14: located in, IDA PMID:17408615; located in, ISS
- PEX3: located in, ISS

plasma membrane (cellular component, GO:0005886)
- F2R: located in, ISS
- GNAS: located in, ISS
- SLC16A1: located in, EXP PMID:8124722; located in, EXP PMID:1429658; located in, ISS
- GNAO1: located in, ISS

platelet dense tubular network (cellular component, GO:0031094)
- F2R: located in, ISS

postsynaptic membrane (cellular component, GO:0045211)
- F2R: located in, ISS

proton-transporting ATP synthase complex (cellular component, GO:0045259)
- ATP5ME (ATP synthase F(0) complex subunit e, mitochondrial): part of, ISS

3'-UTR-mediated mRNA stabilization (biological process, GO:0070935)
- MAPKAPK2: involved in, ISS

DNA damage response (biological process, GO:0006974)
- MAPKAPK2: involved in, ISS

DNA topological change (biological process, GO:0006265)
- TOP2B: involved in, ISS

G protein-coupled receptor signaling pathway (biological process, GO:0007186)
- F2R: involved in, ISS

adenylate cyclase-activating G protein-coupled receptor signaling pathway (biological process, GO:0007189)
- GNAS: involved in, ISS

adenylate cyclase-activating adrenergic receptor signaling pathway (biological process, GO:0071880)
- GNAS: involved in, ISS

anterograde axonal protein transport (biological process, GO:0099641)
- HSPB1: involved in, ISS

cellular response to zinc ion (biological process, GO:0071294)
- MT2: involved in, ISS

connective tissue replacement involved in inflammatory response wound healing (biological process, GO:0002248)
- F2R: involved in, ISS

dolichol-linked oligosaccharide biosynthetic process (biological process, GO:0006488)
- DPAGT1: involved in, ISS

establishment of synaptic specificity at neuromuscular junction (biological process, GO:0007529)
- F2R: involved in, ISS

genomic imprinting (biological process, GO:0071514)
- Prmt7: involved in, ISS

glutathione derivative biosynthetic process (biological process, GO:1901687)
- GSTP1: involved in, ISS

hepoxilin biosynthetic process (biological process, GO:0051122)
- GSTP1: involved in, ISS

homeostasis of number of cells within a tissue (biological process, GO:0048873)
- F2R: involved in, ISS

hypoxanthine metabolic process (biological process, GO:0046100)
- HPRT: involved in, ISS

inflammatory response (biological process, GO:0006954)
- F2R: involved in, ISS
- MAPKAPK2: involved in, ISS

macropinocytosis (biological process, GO:0044351)
- MAPKAPK2: involved in, ISS

mitotic G1 DNA damage checkpoint signaling (biological process, GO:0031571)
- Long non-coding RNA Gadd7: involved in, IMP PMID:23103768

negative regulation of 3'-UTR-mediated mRNA stabilization (biological process, GO:1905869)
- Long non-coding RNA Gadd7: involved in, IMP PMID:23103768

negative regulation of DNA-templated transcription (biological process, GO:0045892)
- PEX14: involved in, ISS

negative regulation of apoptotic process (biological process, GO:0043066)
- bcl2: involved in, ISS

negative regulation of cell population proliferation (biological process, GO:0008285)
- F2R: involved in, ISS

negative regulation of ferroptosis (biological process, GO:0110076)
- GSTP1: involved in, ISS

negative regulation of glomerular filtration (biological process, GO:0003105)
- F2R: involved in, ISS

negative regulation of growth (biological process, GO:0045926)
- MT2: involved in, ISS

negative regulation of neuron apoptotic process (biological process, GO:0043524)
- F2R: involved in, ISS

negative regulation of neurotransmitter secretion (biological process, GO:0046929)
- GNAO1: involved in, ISS

negative regulation of renin secretion into blood stream (biological process, GO:1900134)
- F2R: involved in, ISS

peroxisome organization (biological process, GO:0007031)
- PEX12: involved in, ISS
- PEX3: involved in, ISS

phospholipase C-activating G protein-coupled receptor signaling pathway (biological process, GO:0007200)
- F2R: involved in, ISS

plasma membrane lactate transport (biological process, GO:0035879)
- SLC16A1: involved in, IDA PMID:8124722; involved in, ISS

platelet activation (biological process, GO:0030168)
- F2R: involved in, ISS

positive regulation of DNA-templated transcription (biological process, GO:0045893)
- F2R: involved in, ISS

positive regulation of ERK1 and ERK2 cascade (biological process, GO:0070374)
- F2R: involved in, ISS

positive regulation of MAPK cascade (biological process, GO:0043410)
- F2R: involved in, ISS

positive regulation of Rho protein signal transduction (biological process, GO:0035025)
- F2R: involved in, ISS

positive regulation of apoptotic process (biological process, GO:0043065)
- F2R: involved in, ISS

positive regulation of blood coagulation (biological process, GO:0030194)
- F2R: involved in, ISS

positive regulation of calcium ion transport (biological process, GO:0051928)
- F2R: involved in, ISS

positive regulation of canonical NF-kappaB signal transduction (biological process, GO:0043123)
- F2R: involved in, ISS

positive regulation of cell migration (biological process, GO:0030335)
- F2R: involved in, ISS

positive regulation of cell population proliferation (biological process, GO:0008284)
- F2R: involved in, ISS

positive regulation of collagen biosynthetic process (biological process, GO:0032967)
- F2R: involved in, ISS

positive regulation of cytosolic calcium ion concentration (biological process, GO:0007204)
- F2R: involved in, ISS

positive regulation of dopamine metabolic process (biological process, GO:0045964)
- HPRT: involved in, ISS

positive regulation of interleukin-6 production (biological process, GO:0032755)
- F2R: involved in, ISS

positive regulation of interleukin-8 production (biological process, GO:0032757)
- F2R: involved in, ISS

positive regulation of phosphatidylinositol 3-kinase/protein kinase B signal transduction (biological process, GO:0051897)
- F2R: involved in, ISS

positive regulation of receptor signaling pathway via JAK-STAT (biological process, GO:0046427)
- F2R: involved in, ISS

positive regulation of release of sequestered calcium ion into cytosol (biological process, GO:0051281)
- F2R: involved in, ISS

positive regulation of smooth muscle contraction (biological process, GO:0045987)
- F2R: involved in, ISS

positive regulation of vasoconstriction (biological process, GO:0045907)
- F2R: involved in, ISS

prostaglandin metabolic process (biological process, GO:0006693)
- GSTP1: involved in, ISS

protein folding (biological process, GO:0006457)
- HSPB1: involved in, ISS

protein import into peroxisome matrix (biological process, GO:0016558)
- PEX12: involved in, ISS
- PEX14: involved in, ISS

protein import into peroxisome matrix, docking (biological process, GO:0016560)
- PEX14: involved in, ISS

protein import into peroxisome membrane (biological process, GO:0045046)
- PEX3: involved in, ISS

purine nucleotide biosynthetic process (biological process, GO:0006164)
- HPRT: involved in, ISS

purine ribonucleoside salvage (biological process, GO:0006166)
- HPRT: involved in, ISS

pyruvate transmembrane transport (biological process, GO:1901475)
- SLC16A1: involved in, IDA PMID:8124722

regulation of interleukin-1 beta production (biological process, GO:0032651)
- F2R: involved in, ISS

regulation of interleukin-6 production (biological process, GO:0032675)
- MAPKAPK2: involved in, ISS

regulation of mitochondrial membrane permeability (biological process, GO:0046902)
- bcl2: involved in, ISS

regulation of mitochondrial membrane potential (biological process, GO:0051881)
- bcl2: involved in, ISS

regulation of protein phosphorylation (biological process, GO:0001932)
- HSPB1: involved in, ISS

regulation of synaptic plasticity (biological process, GO:0048167)
- F2R: involved in, ISS

regulation of tumor necrosis factor production (biological process, GO:0032680)
- MAPKAPK2: involved in, ISS

release of cytochrome c from mitochondria (biological process, GO:0001836)
- bcl2: involved in, ISS

release of sequestered calcium ion into cytosol (biological process, GO:0051209)
- F2R: involved in, ISS

response to cytokine (biological process, GO:0034097)
- MAPKAPK2: involved in, ISS

response to lipopolysaccharide (biological process, GO:0032496)
- F2R: involved in, ISS
- MAPKAPK2: involved in, ISS

response to wounding (biological process, GO:0009611)
- F2R: involved in, ISS

spliceosomal snRNP assembly (biological process, GO:0000387)
- Prmt7: involved in, ISS

succinate transmembrane transport (biological process, GO:0071422)
- SLC16A1: involved in, ISS

thrombin-activated receptor signaling pathway (biological process, GO:0070493)
- F2R: involved in, ISS

toll-like receptor signaling pathway (biological process, GO:0002224)
- MAPKAPK2: involved in, ISS

transposable element silencing (biological process, GO:0010526)
- APOBEC3: involved in, ISS
